alpha-amino acid metabolic process (GO:1901605)
Homo sapiens, miEAA, GO Annotations indirect mature

microRNAs (2):
hsa-miR-103a-3p, hsa-miR-16-5p
